# error-prone translesion synthesis

Organism: Candidozyma auris
Source: Gene Ontology annotations
Aspect: biological process
Evidence codes: IEA electronic annotation

The conversion of DNA-damage induced single-stranded gaps into large molecular weight DNA after replication by using a specialized DNA polymerase or replication complex to insert a defined nucleotide across the lesion. This process does not remove the replication-blocking lesions and causes an increase in the endogenous mutation level. For example, in E. coli, a low fidelity DNA polymerase, pol V, copies lesions that block replication fork progress. This produces mutations specifically targeted to DNA template damage sites, but it can also produce mutations at undamaged sites.

Genes annotated directly (1):
- B9J08_005241: acts upstream of or within, IEA

Identifier: GO:0042276
Synonyms: mutagenic PRR
Parent terms: is a translesion synthesis
